Compound: NMT
Species: Homo sapiens
Database: Probes & Drugs

Targets (10):
- HTT (huntingtin): biochemical pActivity 4.65
- SLC6A4 (solute carrier family 6 member 4): biochemical pActivity 7.65
- ALDH1A1 (aldehyde dehydrogenase 1 family member A1): biochemical pActivity 4.75
- HTR2A (5-hydroxytryptamine receptor 2A): cellular pActivity 7.29
- HTR1A (5-hydroxytryptamine receptor 1A): biochemical pActivity 5.29
- SLC6A2 (solute carrier family 6 member 2): biochemical pActivity 6.13
- KDM4E (lysine demethylase 4E): biochemical pActivity 4.4
- HTR2B (5-hydroxytryptamine receptor 2B): biochemical pActivity 5.97
- SLC6A3 (solute carrier family 6 member 3): biochemical pActivity 6.49
- HTR6 (5-hydroxytryptamine receptor 6): biochemical pActivity 6.47
